TIF34
Saccharomyces cerevisiae, YeastEnrichr library PPI Hubs BioGRID 2018

Set type: interaction partners of the named gene

Genes (68):
- AIM4 (Aim4p)
- BFR1 (Bfr1p)
- BRE5 (Bre5p)
- CCT6 (chaperonin-containing T-complex subunit CCT6)
- CDC7 (serine/threonine protein kinase CDC7)
- CHK1 (serine/threonine protein kinase CHK1)
- CRM1 (exportin CRM1)
- CSE4 (centromeric DNA-binding histone H3-like protein CSE4)
- DHH1 (DExD/H-box ATP-dependent RNA helicase DHH1)
- DSN1 (MIND complex subunit DSN1)
- DUF1 (Duf1p)
- ECM2 (Pre-mRNA-splicing factor ECM2)
- EIF3G
- ESS1 (peptidylprolyl isomerase ESS1)
- GCD10 (tRNA 1-methyladenosine methyltransferase subunit GCD10)
- GCD11 (translation initiation factor eIF2 subunit gamma)
- GCN5 (histone acetyltransferase GCN5)
- GIS2 (mRNA-binding translational activator GIS2)
- HCR1 (translation initiation factor eIF3 core subunit j)
- HHF1 (histone H4)
- HHF2 (histone H4)
- HHT1 (histone H3)
- HHT2 (histone H3)
- HSP104 (chaperone ATPase HSP104)
- HSP82 (Hsp90 family chaperone HSP82)
- HTA1 (histone H2A)
- HTA2 (histone H2A)
- HTB1 (histone H2B)
- HTB2 (histone H2B)
- MLP2 (Mlp2p)
- NAB2 (mRNA-binding protein NAB2)
- NIP1 (translation initiation factor eIF3 core subunit c)
- NTG1 (bifunctional N-glycosylase/AP lyase NTG1)
- OST1 (dolichyl-diphosphooligosaccharide--protein glycotransferase subunit OST1)
- PAB1 (polyadenylate-binding protein)
- PRP40 (snoRNA-splicing protein PRP40)
- PRS5 (ribose phosphate diphosphokinase subunit PRS5)
- PRT1 (translation initiation factor eIF3 core subunit b)
- PUF3 (mRNA-binding protein PUF3)
- RGP1 (Rgp1p)
- RLP7 (Rlp7p)
- RPG1 (translation initiation factor eIF3 core subunit a)
- RSP5 (NEDD4 family E3 ubiquitin-protein ligase)
- RVB1 (RuvB family ATP-dependent DNA helicase pontin)
- RVB2 (RuvB family ATP-dependent DNA helicase reptin)
- SAM50 (SAM complex subunit SAM50)
- SBP1 (Sbp1p)
- SEC21 (coatomer subunit gamma)
- SEC27 (coatomer subunit beta')
- SEC63 (protein-transporting protein SEC63)
- SLF1 (Slf1p)
- SRO9 (Sro9p)
- SSB2 (Hsp70 family ATPase SSB2)
- SSM4 (E3 ubiquitin-protein ligase SSM4)
- SUA7 (transcription factor SUA7)
- SUI1 (translation initiation factor eIF1)
- SUI2 (translation initiation factor eIF2 subunit alpha)
- SUP45 (translation termination factor eRF1)
- SYH1 (Syh1p)
- TAF5 (chromatin modification protein)
- TIF34 (translation initiation factor eIF3 subunit i)
- TIF35 (translation initiation factor eIF3 core subunit g)
- TIF5 (translation initiation factor eIF5)
- TMA108 (Tma108p)
- TOM1 (E3 ubiquitin-protein ligase TOM1)
- TRM112 (RNA methylation protein TRM112)
- UBP3 (mRNA-binding ubiquitin-specific protease UBP3)
- URN1 (Urn1p)
